regulation of presynaptic membrane potential (GO:0099505)
Mus musculus, miEAA, GO Annotations indirect mature

microRNAs (8):
- mmu-miR-342-3p
- mmu-miR-466f-3p
- mmu-miR-340-5p
- mmu-miR-30e-5p
- mmu-miR-466m-3p
- mmu-miR-466o-3p
- mmu-miR-377-3p
- mmu-miR-3470b
